4-alpha-hydroxytetrahydrobiopterin dehydratase activity
Candida albicans SC5314, Gene Ontology annotations

Catalysis of the reaction: (6R)-6-(L-erythro-1,2-dihydroxypropyl)-5,6,7,8-tetrahydro-4a-hydroxypterin = (6R)-6-(L-erythro-1,2-dihydroxypropyl)-7,8-dihydro-6H-pterin + H2O.

Identifier: GO:0008124
Synonyms: 4a-hydroxytetrahydrobiopterin dehydratase activity; pterin-4-alpha-carbinolamine dehydratase activity; pterin-4a-carbinolamine dehydratase activity
Parent terms: is a hydro-lyase activity
Aspect: molecular function
Evidence codes: IBA biological aspect of ancestor; IEA electronic annotation

Genes annotated directly (1):
- PHHB (4a-hydroxytetrahydrobiopterin dehydratase): enables, IEA; IBA
